# high-affinity iron permease complex

Organism: Schizosaccharomyces pombe
Source: Gene Ontology annotations
Aspect: cellular component
Evidence codes: IBA biological aspect of ancestor; IEA electronic annotation; IGI genetic interaction

A protein complex composed of a multicopper ferroxidase that oxidizes Fe(II) to Fe(III), and a ferric iron permease that transports the produced Fe(III) into the cell. In high-affinity transport the transporter is able to bind the solute even if it is only present at very low concentrations.

Genes annotated directly (2):
- fio1 (Fe transporter/Cu oxidase Fio1): part of, IGI with fip1 PMID:8995275; IBA
- fip1 (Fe permease Fip1): part of, IGI with fio1 PMID:8995275; IEA; IBA

Identifier: GO:0033573
Synonyms: high affinity iron permease complex
Parent terms: is a plasma membrane protein complex; is a transmembrane transporter complex; is a ferroxidase complex
